# epidermal growth factor receptor signaling pathway (GO:0007173)

Organism: Drosophila melanogaster
Source: FlyEnrichr library GO Biological Process GeneRIF
Set type: genes linked to the term through PubMed papers that mention both

Genes (25):
bowl bsk C15 cic CSN1b Dll dock dpp Egfr Graf gro InR Jarid2 N Ptp10D Ptp61F rn sas scaf sd sev Six4 Tl Usp5 yki
